Organism: Danio rerio
Source: ZFIN single-gene phenotypes, by affected structure or process
Aspect: biological process

Genes whose perturbation gives this phenotype (4):
- nr2e3 (nuclear receptor subfamily 2, group E, member 3): (disrupted) nr2e3<zf3130/zf3130> ZDB-PUB-190127-20
- insm1a (INSM transcriptional repressor 1a): (disrupted) WT + MO3-insm1a ZDB-PUB-130709-31
- rx1 (retinal homeobox gene 1): (disrupted) WT + MO2-rx1 + MO3-rx1 ZDB-PUB-090217-31
- alcama (activated leukocyte cell adhesion molecule a): (delayed) s356tTg + MO1-alcama + MO1-tp53 ZDB-PUB-090106-20; (process quality) s356tTg + MO1-alcama + MO1-tp53 ZDB-PUB-090106-20

Further genes annotated to more specific terms (4):
ift70, nek2, rpgrb, rpgrip1

Phenotype: retinal rod cell differentiation
The process in which a relatively unspecialized cell acquires the specialized features of a retinal rod cell.
Identifier: GO:0060221
Parent terms: is a camera-type eye photoreceptor cell differentiation
Child terms with annotated genes: retinal rod cell development (4)
